Relations of Homo sapiens SPTLC1 in curated interaction databases, through Pathway Commons

SPTLC1 interacts with ABCA1 (IntAct/DIP/BioGRID/HPRD) [PMID 18484747, 25170080]; ACSL3 (BioGRID) [PMID 24981860]; ADIPOR2 (BioGRID) [PMID 35993436]; ADRB2 (BioGRID) [PMID 23798571]; AFG3L2 (BioGRID) [PMID 24981860]; ALDH3A2 (BioGRID) [PMID 35271311]; AMBRA1 (BioGRID) [PMID 30166453]; ANKRD23 (IntAct) [PMID 32814053]; ARCN1 (BioGRID) [PMID 35271311]; ARMC5 (BioGRID) [PMID 35687106]; ARMC6 (IntAct/BioGRID) [PMID 26496610]; ATAD3A (IntAct) [PMID 22453275]; ATG4C (IntAct/BioGRID) [PMID 20562859]; ATP2A1 (BioGRID) [PMID 34079125]; ATP5MG (BioGRID) [PMID 24981860]; AUP1 (BioGRID) [PMID 21857022]; B2M (IntAct) [PMID 28169297]; BCAR1 (BioGRID) [PMID 33001583]; BIRC3 (BioGRID) [PMID 30948266]; BRD1 (BioGRID) [PMID 31753913]; BSG (BioGRID) [PMID 34709727]; CANX (DIP/BioGRID) [PMID 25170080, 35271311]; CBLB (IntAct) [PMID 32814053]; CCNF (BioGRID) [PMID 36114006]; CDC42 (BioGRID) [PMID 31871319].
SPTLC1 interacts with CDK12 (BioGRID) [PMID 35271311]; CFTR (IntAct/BioGRID) [PMID 17110338, 36012204]; CLEC16A (BioGRID) [PMID 36538041]; CLUAP1 (BioGRID) [PMID 29615496]; CNR2 (IntAct/BioGRID) [PMID 31616248]; COPA (BioGRID) [PMID 35271311]; COPB1 (BioGRID) [PMID 35271311]; COPB2 (BioGRID) [PMID 35271311]; COPG2 (BioGRID) [PMID 35271311]; CSNK1D (IntAct) [PMID 32814053]; CST1 (BioGRID) [PMID 36369321]; CTDP1 (IntAct/BioGRID) [PMID 31240132]; CUL3 (BioGRID) [PMID 35563538]; DDOST (BioGRID) [PMID 35271311]; DERL1 (BioGRID) [PMID 34079125]; DMD (DIP) [PMID 25170080]; DNAJC25 (BioGRID) [PMID 33957083]; DYNC1H1 (BioGRID) [PMID 35271311]; DYNLL1 (IntAct/BioGRID) [PMID 26496610]; ECT2 (BioGRID) [PMID 31586073]; EGFR (BioGRID) [PMID 23956138, 24797263, 28065597]; EGLN3 (BioGRID) [PMID 26972000]; ELK1 (IntAct/BioGRID) [PMID 31980649]; EMD (BioGRID) [PMID 34079125]; ERBB2 (IntAct/BioGRID) [PMID 35384245].
SPTLC1 interacts with FAM76A (BioGRID) [PMID 35271311]; FBXO32 (BioGRID) [PMID 29142217]; FBXO6 (BioGRID) [PMID 22268729]; FSCN1 (BioGRID) [PMID 31298480]; GRWD1 (BioGRID) [PMID 35271311]; GTF2IRD1 (BioGRID) [PMID 26275350]; HIF1A (BioGRID) [PMID 27320910]; HSD17B11 (BioGRID) [PMID 24981860]; IFITM3 (IntAct/BioGRID) [PMID 30833792]; IFT27 (IntAct) [PMID 27173435]; IMMP2L (IntAct/BioGRID) [PMID 31617661]; IRAK1 (IntAct/BioGRID) [PMID 32707033]; ITFG1 (BioGRID) [PMID 25437307]; JAK3 (IntAct/BioGRID) [PMID 26496610]; JMJD4 (IntAct/BioGRID) [PMID 24981860]; JUN (IntAct) [PMID 25609649]; KPNA5 (IntAct) [PMID 25158218]; LMBR1L (BioGRID) [PMID 31073040]; LMNA (BioGRID) [PMID 32344865]; LRRK2 (IntAct) [PMID 24725412, 31046837]; MAGED1 (IntAct/BioGRID) [PMID 17353931]; MAPK6 (IntAct/BioGRID) [PMID 26972000]; MED12 (IntAct/BioGRID) [PMID 26496610]; MOB3C (BioGRID) [PMID 37536630]; MON2 (BioGRID) [PMID 35271311].
SPTLC1 interacts with MORF4L1 (BioGRID) [PMID 35271311]; MYC (IntAct/BioGRID) [PMID 17314511]; NCSTN (IntAct/BioGRID) [PMID 26496610]; NOD2 (IntAct/BioGRID) [PMID 30833792]; NR2C2 (BioGRID) [PMID 30463901]; NRBF2 (BioGRID) [PMID 35271311]; NSRP1 (BioGRID) [PMID 35271311]; NTRK1 (IntAct/BioGRID) [PMID 35384245]; NUDCD1 (IntAct) [PMID 29021621]; NUP35 (BioGRID) [PMID 32344865]; OCIAD1 (BioGRID) [PMID 32877691]; ORMDL1 (BioGRID) [PMID 35271311]; ORMDL2 (BioGRID) [PMID 35271311]; ORMDL3 (IntAct/DIP/BioGRID) [PMID 20182505, 30529276]; OST4 (BioGRID) [PMID 35271311]; OTULINL (BioGRID) [PMID 31056421]; P2RY6 (IntAct/BioGRID) [PMID 30833792]; PGRMC1 (BioGRID) [PMID 35271311]; PGRMC2 (BioGRID) [PMID 35271311]; PHB1 (BioGRID) [PMID 27025967]; PIAS1 (IntAct) [PMID 32814053]; PLEKHA4 (BioGRID) [PMID 31091453]; PLEKHG4 (BioGRID) [PMID 32203420]; PLEKHG7 (IntAct) [PMID 32814053]; POMK (IntAct/BioGRID) [PMID 32707033].
SPTLC1 interacts with PPP1R15A (IntAct) [PMID 29109149]; PRKN (BioGRID) [PMID 35256949, 35509820]; RAB14 (BioGRID) [PMID 35271311]; RAB5B (IntAct/BioGRID) [PMID 26496610]; RAB5IF (IntAct/BioGRID) [PMID 17353931]; RAC1 (BioGRID) [PMID 31871319]; RAC3 (BioGRID) [PMID 31871319]; RECQL4 (BioGRID) [PMID 29229926]; RGS20 (IntAct/BioGRID) [PMID 17353931]; RHOA (BioGRID) [PMID 31871319]; RHOB (BioGRID) [PMID 31871319]; RHOC (BioGRID) [PMID 31871319]; RHOG (BioGRID) [PMID 31871319]; RHOJ (BioGRID) [PMID 31871319]; RHOU (BioGRID) [PMID 31871319]; RND2 (BioGRID) [PMID 31871319]; RNF4 (BioGRID) [PMID 29180619]; RPN1 (BioGRID) [PMID 35271311]; RPN2 (BioGRID) [PMID 35271311]; RYBP (IntAct) [PMID 34316702]; SEC31A (BioGRID) [PMID 35271311]; SEC61B (BioGRID) [PMID 34079125]; SEC62 (BioGRID) [PMID 34079125]; SEM1 (IntAct) [PMID 32814053]; SKIC8 (IntAct) [PMID 32814053].
SPTLC1 interacts with SLC15A3 (IntAct/BioGRID) [PMID 30833792]; SLC16A1 (BioGRID) [PMID 24981860]; SLC16A11 (IntAct) [PMID 28666119]; SLC1A5 (BioGRID) [PMID 24981860]; SLC25A28 (IntAct/BioGRID) [PMID 30833792]; SLFN12 (IntAct) [PMID 32814053]; SOCS4 (IntAct) [PMID 32814053]; SPATA22 (IntAct) [PMID 32814053]; SPRTN (BioGRID) [PMID 33567341]; SPTLC2 (IntAct/DIP/BioGRID/HPRD) [PMID 10722674, 19416851, 35271311]; SPTLC3 (IntAct/DIP) [PMID 19416851]; SPTSSA (IntAct/DIP) [PMID 19416851]; SPTSSB (IntAct/DIP) [PMID 19416851]; SRPRB (BioGRID) [PMID 24981860]; STT3B (BioGRID) [PMID 35271311]; STUB1 (IntAct) [PMID 32814053]; TCEAL4 (IntAct/BioGRID) [PMID 26496610]; TGOLN2 (BioGRID) [PMID 35696571]; TMEM106B (BioGRID) [PMID 33545068]; TMEM41B (BioGRID) [PMID 30352685]; TMPRSS11B (BioGRID) [PMID 34709727]; TMPRSS4 (BioGRID) [PMID 34709727]; TMT1A (BioGRID) [PMID 34079125]; TNIP2 (BioGRID) [PMID 27609421]; TOLLIP (BioGRID) [PMID 33545068].
SPTLC1 interacts with TRIM28 (BioGRID) [PMID 29955894]; TRIM67 (BioGRID) [PMID 36215168]; TUBGCP4 (IntAct/BioGRID) [PMID 24981860]; UBQLN2 (BioGRID) [PMID 30442662]; UNC93B1 (IntAct/BioGRID) [PMID 30833792]; UVRAG (IntAct) [PMID 20562859]; VAPA (BioGRID) [PMID 35271311]; VIRMA (BioGRID) [PMID 29507755]; VMP1 (IntAct/BioGRID) [PMID 30833792]; WWOX (BioGRID) [PMID 30619736]; ZRANB1 (BioGRID) [PMID 35944360].
SPTLC1 is affected by pyridoxal 5'-phosphate(2-) (IntAct) [PMID 14681455, 19416851, 19648650, 33558761].
SPTLC1 is in a complex with ORMDL3 (CORUM) [PMID 20182505]; SPTLC2 (IntAct/CORUM) [PMID 14681455, 17023427, 17331073, 19416851, 33558761]; SPTLC3 (IntAct/CORUM) [PMID 14681455, 17023427, 17331073, 19416851, 19648650, 33558761]; SPTSSA (IntAct/CORUM) [PMID 14681455, 19416851, 33558761]; SPTSSB (IntAct/CORUM) [PMID 14681455, 19416851, 19648650, 33558761].